GO term: mannosyl-inositol phosphorylceramide metabolic process
Species: Saccharomyces cerevisiae S288C
Database: Gene Ontology annotations
Description: The chemical reactions and pathways involving mannosyl-inositol phosphorylceramide, any lipid with a phosphodiester bridge between an inositol residue and the ceramide group which contains a phosphoryl (-P(O)=) groups and a mannose derivative.
Identifier: GO:0006675
Synonyms: mannose inositol phosphoceramide metabolic process; mannose inositol phosphoceramide metabolism; mannose-inositol-P-ceramide (MIPC) metabolic process; mannose-inositol-P-ceramide (MIPC) metabolism; mannosyl-inositol-phosphorylceramide metabolism; MIPC metabolic process
Parent terms: is a inositol phosphoceramide metabolic process; is a glycosphingolipid metabolic process
Child terms with annotated genes: mannosyl-inositol phosphorylceramide biosynthetic process (2)
Aspect: biological process
Evidence codes: IGI genetic interaction; IMP mutant phenotype

Genes annotated directly (2):
- SUR1 (mannosylinositol phosphorylceramide synthase catalytic subunit SUR1): involved in, IMP PMID:9323360
- TLG2 (t-SNARE syntaxin TLG2): involved in, IGI with SEC14 PMID:18753406; IMP PMID:18753406

Further genes annotated to more specific terms (1):
CSH1
